CCDC144BP (Homo sapiens): relations recorded in curated interaction databases

CCDC144BP interacts with ANTXR2 (IntAct) [PMID 20711500]; AOC2 (BioGRID) [PMID 33961781]; NRROS (BioGRID) [PMID 33961781]; SEMA7A (BioGRID) [PMID 33961781]; SMURF2 (BioGRID) [PMID 33961781]; SPAG5 (BioGRID) [PMID 33961781]; TCP10L (BioGRID) [PMID 33961781]; VIRMA (BioGRID) [PMID 29507755]; YTHDC1 (BioGRID) [PMID 34048709].